positive regulation of intracellular lipid transport
Mus musculus, Gene Ontology annotations

Any process that activates or increases the frequency, rate or extent of the directed movement of lipids within cells.

Identifier: GO:0032379
Synonyms: up regulation of intracellular lipid transport; up-regulation of intracellular lipid transport; upregulation of intracellular lipid transport
Parent terms: is a positive regulation of lipid transport; is a regulation of intracellular lipid transport; is a positive regulation of intracellular transport
Regulates: positively regulates intracellular lipid transport
Child terms with annotated genes: positive regulation of intracellular sterol transport (3)
Aspect: biological process
Evidence codes: IMP mutant phenotype

Genes annotated directly (1):
- Abca12 (ATP-binding cassette, sub-family A member 12): involved in, IMP PMID:27551807

Further genes annotated to more specific terms (3):
Scp2, Anxa2, Ldlrap1
